Organism: Homo sapiens
Source: Harmonizome dataset TargetScan Predicted Conserved microRNA Targets
Set type: microRNA
Association: target gene-microRNA associations predicted using conserved miRNA seed sequences
Measurement: association by computational motif search

Genes (210):
FOXP1 TENT4B CNOT4 SHANK3 ELOVL6 CEP170 OMA1 L3MBTL3 MPPED1 CACNA1C BORA COPZ1 DNAJB5 FXR2 GAL3ST3 GMIP MECOM TP53INP1 CALHM5 CELF1 DNAJC5G RNF114 CD58 AOPEP TPBGL
CRTAM TRIM39 PRRC2B OLFML2A MCMBP RAB36 PITPNA PLLP SAMD11 KL UBOX5 PRR15L ZBTB22 SMG1 RCHY1 ZMYND11 SLC25A25 ALX3 FZD7 SLC2A13 INSYN2A GPC4 RNF44 LHX6 NRF1
PAPOLG YES1 EPB41 ASXL1 UBE2G1 H3-3B PRKCA PLEKHA1 PDPK1 KCNK2 CNOT2 SLC23A3 DNAJB12 MYT1L SEC14L5 PCDH10 MINDY2 TMEM123 PPP1R10 PPARGC1B CHL1 UBE2I CHD6 ZFAND5 SLC7A1
IL16 SNCA BACH2 SLC16A2 TANGO2 RAB35 EMID1 IFFO1 NATD1 WIPF3 POMT2 IER2 LAMTOR1 ARNT HAS3 PALM2AKAP2 C19orf73 CANX LRATD1 C22orf46P ARB2A TSC1 HMGN2 SP7 LCORL
RASL10B TNS3 CHD3 ST6GALNAC6 FAM168A ZNF783 ZBTB33 UBTD1 SORT1 SAMD4B VPS25 WIPF2 CTDSPL RNF38 SCRT1 ZNF608 FBXL2 IKZF4 PEX19 STC1 DACT3 HAP1 MOB3B MEGF9 RRAGC
KCNK5 SDHC DAB2IP CNNM4 KDM1B SLC25A22 CNTFR KLF3 PTGS1 RGMA PCDH1 PTGDR2 MAPRE2 BAIAP2 CDK16 B4GALT1 UBN2 ZNF641 NTM NUP50 RAC3 POU2F2 FAT2 ASIC4 ZC3H12B
NRAS TMEM121B FIMP1 PPP1R11 STARD3 MTF1 PKD1 LIMD2 NRP2 RBFOX2 PURB SHISA7 SMPD3 DCX NFIX MMP24 PPP5C SCD PHACTR2 WNT4 LIF MBOAT2 IP6K1 PLXNA2 PDE1B
SEZ6L PSMD3 CTDSP2 PLPPR2 PALM GATAD2B ATP1B4 IGLON5 RPS6KA6 CNP NCMAP ABR ZBTB7A MNT METTL16 CCDC71L NFYA AKT3 KLHL18 TBC1D20 USF3 PLEKHM3 CADM2 ZBTB47 SGCD
SYT2 ZDHHC9 CHTF8 MAP3K13 POU2F1 VANGL2 ST7L LHFPL4 RUNX1T1 PTPRT

Gene set: hsa-miR-4725-5p
Link: http://www.targetscan.org/cgi-bin/targetscan/vert_70/targetscan.cgi?mirg=hsa-miR-4725-5p
